Organism: Pseudomonas aeruginosa PAO1
Source: Gene Ontology annotations
Aspect: molecular function
Evidence codes: IBA biological aspect of ancestor; IEA electronic annotation

Genes annotated directly (1):
- metF: enables, IEA; IBA

GO term: methylenetetrahydrofolate reductase [NAD(P)H] activity
Catalysis of the reaction: (6S)-5-methyl-5,6,7,8-tetrahydrofolate + NAD(P)+ = (6R)-5,10-methylene-5,6,7,8-tetrahydrofolate + NAD(P)H + H+.
Identifier: GO:0004489
Synonyms: 5,10-methylenetetrahydrofolate reductase (FADH) activity; 5,10-methylenetetrahydrofolate reductase (FADH2) activity
Parent terms: is a oxidoreductase activity, acting on the CH-NH group of donors, NAD or NADP as acceptor
Child terms with annotated genes: methylenetetrahydrofolate reductase (NADH) activity (1)
